Organism: Mus musculus
Source: MSigDB 2026.2.Mm, GO biological process

Members (9):
- Chtf18 (CTF18, chromosome transmission fidelity factor 18)
- Chtf8 (CTF8, chromosome transmission fidelity factor 8)
- Dscc1 (DNA replication and sister chromatid cohesion 1)
- Npm1 (nucleophosmin 1)
- Polg2 (polymerase (DNA directed), gamma 2, accessory subunit)
- Rfc2 (replication factor C (activator 1) 2)
- Rfc3 (replication factor C (activator 1) 3)
- Rfc4 (replication factor C (activator 1) 4)
- Rfc5 (replication factor C (activator 1) 5)

Gene set: GOBP_POSITIVE_REGULATION_OF_DNA_DIRECTED_DNA_POLYMERASE_ACTIVITY
positive regulation of DNA-directed DNA polymerase activity
Exact source: GO:1900264
